PMC6135699 F2
Homo sapiens, Enrichr library PFOCR Pathways 2023

Study: PMC6135699
Set type: genes read from a pathway figure of a published paper
Resource: https://pfocr.wikipathways.org/

Genes (10):
- RELA (RELA proto-oncogene, NF-kB subunit)
- TAB3 (TGF-beta activated kinase 1 (MAP3K7) binding protein 3)
- TLR4 (toll like receptor 4)
- TAB2 (TGF-beta activated kinase 1 (MAP3K7) binding protein 2)
- MYD88 (MYD88 innate immune signal transduction adaptor)
- IRAK4 (interleukin 1 receptor associated kinase 4)
- MAL (mal, T cell differentiation protein (MAL blood group))
- IRAK1 (interleukin 1 receptor associated kinase 1)
- TRAF6 (TNF receptor associated factor 6)
- TNF (tumor necrosis factor)
